resistance to chemicals: decreased (Congo Red) (part 3 of 3)
Saccharomyces cerevisiae S288C, Saccharomyces Genome Database phenotype annotations

Parent terms: is a resistance to chemicals: decreased

Genes whose perturbation gives this phenotype, continued:
- SEC22: null, systematic mutation set, 1 on a scale of 1 to 3, where 3 indicates the highest sensitivity; growth < wt but > slt2 null PMID:26341223
- SEC28: null, systematic mutation set, 2 on a scale of 1 to 3, where 3 indicates the highest sensitivity; sensitivity similar to a slt2 nul PMID:26341223
- SEC3: conditional, classical genetics, slower growth on plates with Congo red at 30 deg C, and lethal at 37 deg C PMID:32800898; null, classical genetics, slow growth on plates with Congo red at both 25 and 30 deg C PMID:32800898; reduction of function, classical genetics, very sensitive to growth on plates with Congo red at 25, 30 and 37 deg C PMID:32800898; 1 more
- SEC66: null, systematic mutation set, 3 on a scale of 1 to 3, where 3 indicates the highest sensitivity; sensitivity > slt2 null PMID:26341223
- SFL1: null, systematic mutation set, 1 on a scale of 1 to 3, where 3 indicates the highest sensitivity; growth < wt but > slt2 null PMID:26341223
- SGF73: null, systematic mutation set, 1 on a scale of 1 to 3, where 3 indicates the highest sensitivity; growth < wt but > slt2 null PMID:26341223
- SHE4: null, systematic mutation set, 3 on a scale of 1 to 3, where 3 indicates the highest sensitivity; sensitivity > slt2 null PMID:26341223
- SHP1: null, systematic mutation set, 2 on a scale of 1 to 3, where 3 indicates the highest sensitivity; sensitivity similar to a slt2 nul PMID:26341223
- SHS1: null, systematic mutation set, 2 on a scale of 1 to 3, where 3 indicates the highest sensitivity; sensitivity similar to a slt2 nul PMID:26341223
- SIC1: null, systematic mutation set, 2 on a scale of 1 to 3, where 3 indicates the highest sensitivity; sensitivity similar to a slt2 nul PMID:26341223
- SIN3: null, systematic mutation set, 2 on a scale of 1 to 3, where 3 indicates the highest sensitivity; sensitivity similar to a slt2 nul PMID:26341223
- SIT4: null, systematic mutation set, 3 on a scale of 1 to 3, where 3 indicates the highest sensitivity; sensitivity > slt2 null PMID:26341223
- SKI3: null, systematic mutation set, 2 on a scale of 1 to 3, where 3 indicates the highest sensitivity; sensitivity similar to a slt2 nul PMID:26341223
- SKI8: null, systematic mutation set, 2 on a scale of 1 to 3, where 3 indicates the highest sensitivity; sensitivity similar to a slt2 nul PMID:26341223
- SLG1: null, classical genetics PMID:18486603; null, systematic mutation set, 3 on a scale of 1 to 3, where 3 indicates the highest sensitivity; sensitivity > slt2 null PMID:26341223
- SLM6: null, systematic mutation set, 3 on a scale of 1 to 3, where 3 indicates the highest sensitivity; sensitivity > slt2 null PMID:26341223
- SLT2: null, homozygous diploid PMID:16380504; null, classical genetics PMID:18486603; null, classical genetics PMID:22621902; 1 more
- SMC1: conditional, classical genetics, permissive temperature (29°C), highly sensitive to Congo red, a chitin intercalator PMID:33683362
- SMC3: conditional, classical genetics, permissive temperature (27°C), highly sensitive to Congo red, a chitin intercalator PMID:33683362
- SMI1: null, systematic mutation set, 1 on a scale of 1 to 3, where 3 indicates the highest sensitivity; growth < wt but > slt2 null PMID:26341223; null, classical genetics, hypersensitive PMID:29189912
- SML1: null, systematic mutation set, 1 on a scale of 1 to 3, where 3 indicates the highest sensitivity; growth < wt but > slt2 null PMID:26341223
- SNF1: null, classical genetics PMID:24486034; null, systematic mutation set, 2 on a scale of 1 to 3, where 3 indicates the highest sensitivity; sensitivity similar to a slt2 nul PMID:26341223
- SNF12 (Snf12p): null, classical genetics PMID:22621902
- SNF2: null, classical genetics PMID:22621902; null, systematic mutation set, 2 on a scale of 1 to 3, where 3 indicates the highest sensitivity; sensitivity similar to a slt2 nul PMID:26341223
- SNF4: null, systematic mutation set, 1 on a scale of 1 to 3, where 3 indicates the highest sensitivity; growth < wt but > slt2 null PMID:26341223
- SNF5: null, classical genetics PMID:22621902
- SNF6: null, classical genetics PMID:22621902
- SOD1: null, classical genetics PMID:20176017
- SOH1 (mediator complex subunit SOH1): null, systematic mutation set, 1 on a scale of 1 to 3, where 3 indicates the highest sensitivity; growth < wt but > slt2 null PMID:26341223
- SPC72: null, systematic mutation set, 3 on a scale of 1 to 3, where 3 indicates the highest sensitivity; sensitivity > slt2 null PMID:26341223
- SPF1: null, systematic mutation set, 1 on a scale of 1 to 3, where 3 indicates the highest sensitivity; growth < wt but > slt2 null PMID:26341223
- SPT10: null, systematic mutation set, 2 on a scale of 1 to 3, where 3 indicates the highest sensitivity; sensitivity similar to a slt2 nul PMID:26341223
- SPT20 (Spt20p): null, systematic mutation set, 1 on a scale of 1 to 3, where 3 indicates the highest sensitivity; growth < wt but > slt2 null PMID:26341223; null, classical genetics PMID:27112564
- SPT21: null, systematic mutation set, 2 on a scale of 1 to 3, where 3 indicates the highest sensitivity; sensitivity similar to a slt2 nul PMID:26341223
- SPT4: null, systematic mutation set, 2 on a scale of 1 to 3, where 3 indicates the highest sensitivity; sensitivity similar to a slt2 nul PMID:26341223
- SPT7: null, classical genetics PMID:27112564
- SPT8: null, systematic mutation set, 2 on a scale of 1 to 3, where 3 indicates the highest sensitivity; sensitivity similar to a slt2 nul PMID:26341223
- SRB2: null, systematic mutation set, 2 on a scale of 1 to 3, where 3 indicates the highest sensitivity; sensitivity similar to a slt2 nul PMID:26341223
- SRB5: null, systematic mutation set, 3 on a scale of 1 to 3, where 3 indicates the highest sensitivity; sensitivity > slt2 null PMID:26341223
- SRO7: null, systematic mutation set, 1 on a scale of 1 to 3, where 3 indicates the highest sensitivity; growth < wt but > slt2 null PMID:26341223
- SSB1: null, systematic mutation set, 2 on a scale of 1 to 3, where 3 indicates the highest sensitivity; sensitivity similar to a slt2 nul PMID:26341223
- SSD1: null, systematic mutation set, 2 on a scale of 1 to 3, where 3 indicates the highest sensitivity; sensitivity similar to a slt2 nul PMID:26341223
- SSN3: null, systematic mutation set, 1 on a scale of 1 to 3, where 3 indicates the highest sensitivity; growth < wt but > slt2 null PMID:26341223
- SSO1: null, systematic mutation set, 1 on a scale of 1 to 3, where 3 indicates the highest sensitivity; growth < wt but > slt2 null PMID:26341223
- SSZ1: null, systematic mutation set, 1 on a scale of 1 to 3, where 3 indicates the highest sensitivity; growth < wt but > slt2 null PMID:26341223
- STB3: null, systematic mutation set, 1 on a scale of 1 to 3, where 3 indicates the highest sensitivity; growth < wt but > slt2 null PMID:26341223
- STE20: null, systematic mutation set, 2 on a scale of 1 to 3, where 3 indicates the highest sensitivity; sensitivity similar to a slt2 nul PMID:26341223
- STO1 (Sto1p): null, systematic mutation set, 1 on a scale of 1 to 3, where 3 indicates the highest sensitivity; growth < wt but > slt2 null PMID:26341223
- STP1: null, systematic mutation set, 1 on a scale of 1 to 3, where 3 indicates the highest sensitivity; growth < wt but > slt2 null PMID:26341223
- SUM1 (Sum1p): null, systematic mutation set, 2 on a scale of 1 to 3, where 3 indicates the highest sensitivity; sensitivity similar to a slt2 nul PMID:26341223
- SVL3: null, systematic mutation set, 2 on a scale of 1 to 3, where 3 indicates the highest sensitivity; sensitivity similar to a slt2 nul PMID:26341223
- SVP26 (Svp26p): null, classical genetics PMID:16107716
- SVS1: null, systematic mutation set, 1 on a scale of 1 to 3, where 3 indicates the highest sensitivity; growth < wt but > slt2 null PMID:26341223
- SWA2 (auxilin-like protein SWA2): null, classical genetics PMID:22851130; null, systematic mutation set, 2 on a scale of 1 to 3, where 3 indicates the highest sensitivity; sensitivity similar to a slt2 nul PMID:26341223
- SWC5: null, systematic mutation set, 3 on a scale of 1 to 3, where 3 indicates the highest sensitivity; sensitivity > slt2 null PMID:26341223
- SWF1: null, systematic mutation set, 2 on a scale of 1 to 3, where 3 indicates the highest sensitivity; sensitivity similar to a slt2 nul PMID:26341223
- SWI1: null, classical genetics PMID:22621902
- SWI3: null, classical genetics PMID:22621902; null, systematic mutation set, 1 on a scale of 1 to 3, where 3 indicates the highest sensitivity; growth < wt but > slt2 null PMID:26341223
- SWI4: null, classical genetics PMID:18486603; null, systematic mutation set, 3 on a scale of 1 to 3, where 3 indicates the highest sensitivity; sensitivity > slt2 null PMID:26341223
- SWI6: null, systematic mutation set, 2 on a scale of 1 to 3, where 3 indicates the highest sensitivity; sensitivity similar to a slt2 nul PMID:26341223
- SWM1: null, systematic mutation set, 1 on a scale of 1 to 3, where 3 indicates the highest sensitivity; growth < wt but > slt2 null PMID:26341223
- SYH1: null, systematic mutation set, 2 on a scale of 1 to 3, where 3 indicates the highest sensitivity; sensitivity similar to a slt2 nul PMID:26341223
- SYS1: null, classical genetics PMID:16926193
- TAF14: null, classical genetics PMID:22621902; null, systematic mutation set, 1 on a scale of 1 to 3, where 3 indicates the highest sensitivity; growth < wt but > slt2 null PMID:26341223
- TCO89: null, systematic mutation set, 2 on a scale of 1 to 3, where 3 indicates the highest sensitivity; sensitivity similar to a slt2 nul PMID:26341223
- TEF4 (translation elongation factor EF1B gamma): null, systematic mutation set, 3 on a scale of 1 to 3, where 3 indicates the highest sensitivity; sensitivity > slt2 null PMID:26341223
- TEP1: null, systematic mutation set, 1 on a scale of 1 to 3, where 3 indicates the highest sensitivity; growth < wt but > slt2 null PMID:26341223
- TGS1: null, systematic mutation set, 1 on a scale of 1 to 3, where 3 indicates the highest sensitivity; growth < wt but > slt2 null PMID:26341223
- THO2: null, systematic mutation set, 1 on a scale of 1 to 3, where 3 indicates the highest sensitivity; growth < wt but > slt2 null PMID:26341223
- THP1 (Thp1p): null, systematic mutation set, 1 on a scale of 1 to 3, where 3 indicates the highest sensitivity; growth < wt but > slt2 null PMID:26341223
- THP3: null, systematic mutation set, 1 on a scale of 1 to 3, where 3 indicates the highest sensitivity; growth < wt but > slt2 null PMID:26341223
- TIF3: null, systematic mutation set, 1 on a scale of 1 to 3, where 3 indicates the highest sensitivity; growth < wt but > slt2 null PMID:26341223
- TIM18: null, systematic mutation set, 2 on a scale of 1 to 3, where 3 indicates the highest sensitivity; sensitivity similar to a slt2 nul PMID:26341223
- TIP41 (Tip41p): null, systematic mutation set, 1 on a scale of 1 to 3, where 3 indicates the highest sensitivity; growth < wt but > slt2 null PMID:26341223
- TLG2 (t-SNARE syntaxin TLG2): null, systematic mutation set, 1 on a scale of 1 to 3, where 3 indicates the highest sensitivity; growth < wt but > slt2 null PMID:26341223
- TMA19: null, systematic mutation set, 1 on a scale of 1 to 3, where 3 indicates the highest sensitivity; growth < wt but > slt2 null PMID:26341223
- TMA23: null, systematic mutation set, 1 on a scale of 1 to 3, where 3 indicates the highest sensitivity; growth < wt but > slt2 null PMID:26341223
- TOP1: null, systematic mutation set, 2 on a scale of 1 to 3, where 3 indicates the highest sensitivity; sensitivity similar to a slt2 nul PMID:26341223
- TOS1: null, systematic mutation set, 1 on a scale of 1 to 3, where 3 indicates the highest sensitivity; growth < wt but > slt2 null PMID:26341223
- TOS7: null, classical genetics PMID:33002606
- TPM1: null, systematic mutation set, 1 on a scale of 1 to 3, where 3 indicates the highest sensitivity; growth < wt but > slt2 null PMID:26341223
- TPO1: null, systematic mutation set, 1 on a scale of 1 to 3, where 3 indicates the highest sensitivity; growth < wt but > slt2 null PMID:26341223
- TRE1: null, systematic mutation set, 1 on a scale of 1 to 3, where 3 indicates the highest sensitivity; growth < wt but > slt2 null PMID:26341223
- TRM8: null, systematic mutation set, 1 on a scale of 1 to 3, where 3 indicates the highest sensitivity; growth < wt but > slt2 null PMID:26341223
- TRM9: null, systematic mutation set, 2 on a scale of 1 to 3, where 3 indicates the highest sensitivity; sensitivity similar to a slt2 nul PMID:26341223
- TRS85: null, systematic mutation set, 2 on a scale of 1 to 3, where 3 indicates the highest sensitivity; sensitivity similar to a slt2 nul PMID:26341223
- TUM1: null, systematic mutation set, 2 on a scale of 1 to 3, where 3 indicates the highest sensitivity; sensitivity similar to a slt2 nul PMID:26341223
- UBA4: null, systematic mutation set, 3 on a scale of 1 to 3, where 3 indicates the highest sensitivity; sensitivity > slt2 null PMID:26341223
- UBC13: null, systematic mutation set, 1 on a scale of 1 to 3, where 3 indicates the highest sensitivity; growth < wt but > slt2 null PMID:26341223
- UBP3: null, systematic mutation set, 3 on a scale of 1 to 3, where 3 indicates the highest sensitivity; sensitivity > slt2 null PMID:26341223
- UBP6: null, systematic mutation set, 1 on a scale of 1 to 3, where 3 indicates the highest sensitivity; growth < wt but > slt2 null PMID:26341223
- UGP1: reduction of function, classical genetics PMID:17531808
- UME1: null, systematic mutation set, 2 on a scale of 1 to 3, where 3 indicates the highest sensitivity; sensitivity similar to a slt2 nul PMID:26341223
- UME6: null, systematic mutation set, 2 on a scale of 1 to 3, where 3 indicates the highest sensitivity; sensitivity similar to a slt2 nul PMID:26341223
- UPF3: null, systematic mutation set, 3 on a scale of 1 to 3, where 3 indicates the highest sensitivity; sensitivity > slt2 null PMID:26341223
- URC2 (Urc2p): null, systematic mutation set, 2 on a scale of 1 to 3, where 3 indicates the highest sensitivity; sensitivity similar to a slt2 nul PMID:26341223
- URE2: null, systematic mutation set, 3 on a scale of 1 to 3, where 3 indicates the highest sensitivity; sensitivity > slt2 null PMID:26341223
- URM1: null, systematic mutation set, 2 on a scale of 1 to 3, where 3 indicates the highest sensitivity; sensitivity similar to a slt2 nul PMID:26341223
- UTR2: null, classical genetics PMID:10757808; null, classical genetics PMID:17302808
- VAM7: null, systematic mutation set, 2 on a scale of 1 to 3, where 3 indicates the highest sensitivity; sensitivity similar to a slt2 nul PMID:26341223
- VMA11: null, systematic mutation set, 1 on a scale of 1 to 3, where 3 indicates the highest sensitivity; growth < wt but > slt2 null PMID:26341223
- VMA13: null, systematic mutation set, 2 on a scale of 1 to 3, where 3 indicates the highest sensitivity; sensitivity similar to a slt2 nul PMID:26341223
- VMA21: null, systematic mutation set, 2 on a scale of 1 to 3, where 3 indicates the highest sensitivity; sensitivity similar to a slt2 nul PMID:26341223
- VMA22: null, systematic mutation set, 2 on a scale of 1 to 3, where 3 indicates the highest sensitivity; sensitivity similar to a slt2 nul PMID:26341223
- VMA4: null, systematic mutation set, 2 on a scale of 1 to 3, where 3 indicates the highest sensitivity; sensitivity similar to a slt2 nul PMID:26341223
- VMA5: null, systematic mutation set, 3 on a scale of 1 to 3, where 3 indicates the highest sensitivity; sensitivity > slt2 null PMID:26341223
- VMA7: null, systematic mutation set, 2 on a scale of 1 to 3, where 3 indicates the highest sensitivity; sensitivity similar to a slt2 nul PMID:26341223
- VMA9: null, classical genetics PMID:14594803
- VPH2: null, systematic mutation set, 3 on a scale of 1 to 3, where 3 indicates the highest sensitivity; sensitivity > slt2 null PMID:26341223
- VPS1: null, systematic mutation set, 3 on a scale of 1 to 3, where 3 indicates the highest sensitivity; sensitivity > slt2 null PMID:26341223
- VPS15: null, systematic mutation set, 2 on a scale of 1 to 3, where 3 indicates the highest sensitivity; sensitivity similar to a slt2 nul PMID:26341223
- VPS16 (tethering complex subunit VPS16): null, systematic mutation set, 1 on a scale of 1 to 3, where 3 indicates the highest sensitivity; growth < wt but > slt2 null PMID:26341223
- VPS21: null, systematic mutation set, 2 on a scale of 1 to 3, where 3 indicates the highest sensitivity; sensitivity similar to a slt2 nul PMID:26341223
- VPS24: null, classical genetics PMID:18806212; null, systematic mutation set, 2 on a scale of 1 to 3, where 3 indicates the highest sensitivity; sensitivity similar to a slt2 nul PMID:26341223
- VPS29 (retromer subunit VPS29): null, systematic mutation set, 2 on a scale of 1 to 3, where 3 indicates the highest sensitivity; sensitivity similar to a slt2 nul PMID:26341223
- VPS3: null, systematic mutation set, 1 on a scale of 1 to 3, where 3 indicates the highest sensitivity; growth < wt but > slt2 null PMID:26341223
- VPS30: null, systematic mutation set, 2 on a scale of 1 to 3, where 3 indicates the highest sensitivity; sensitivity similar to a slt2 nul PMID:26341223
- VPS33: null, systematic mutation set, 3 on a scale of 1 to 3, where 3 indicates the highest sensitivity; sensitivity > slt2 null PMID:26341223
- VPS4: null, systematic mutation set, 2 on a scale of 1 to 3, where 3 indicates the highest sensitivity; sensitivity similar to a slt2 nul PMID:26341223
- VPS41: null, systematic mutation set, 2 on a scale of 1 to 3, where 3 indicates the highest sensitivity; sensitivity similar to a slt2 nul PMID:26341223
- VPS51: null, systematic mutation set, 2 on a scale of 1 to 3, where 3 indicates the highest sensitivity; sensitivity similar to a slt2 nul PMID:26341223
- VPS52: null, systematic mutation set, 2 on a scale of 1 to 3, where 3 indicates the highest sensitivity; sensitivity similar to a slt2 nul PMID:26341223
- VPS54: null, systematic mutation set, 2 on a scale of 1 to 3, where 3 indicates the highest sensitivity; sensitivity similar to a slt2 nul PMID:26341223
- VPS60: null, systematic mutation set, 2 on a scale of 1 to 3, where 3 indicates the highest sensitivity; sensitivity similar to a slt2 nul PMID:26341223
- VPS61: null, systematic mutation set, 2 on a scale of 1 to 3, where 3 indicates the highest sensitivity; sensitivity similar to a slt2 nul PMID:26341223
- VPS63: null, systematic mutation set, 3 on a scale of 1 to 3, where 3 indicates the highest sensitivity; sensitivity > slt2 null PMID:26341223
- VPS64: null, systematic mutation set, 2 on a scale of 1 to 3, where 3 indicates the highest sensitivity; sensitivity similar to a slt2 nul PMID:26341223
- VPS65: null, systematic mutation set, 2 on a scale of 1 to 3, where 3 indicates the highest sensitivity; sensitivity similar to a slt2 nul PMID:26341223
- VPS69: null, systematic mutation set, 2 on a scale of 1 to 3, where 3 indicates the highest sensitivity; sensitivity similar to a slt2 nul PMID:26341223
- VPS74: null, systematic mutation set, 2 on a scale of 1 to 3, where 3 indicates the highest sensitivity; sensitivity similar to a slt2 nul PMID:26341223
- VPS75: null, systematic mutation set, 2 on a scale of 1 to 3, where 3 indicates the highest sensitivity; sensitivity similar to a slt2 nul PMID:26341223
- VPS9: null, systematic mutation set, 1 on a scale of 1 to 3, where 3 indicates the highest sensitivity; growth < wt but > slt2 null PMID:26341223
- VRP1 (Vrp1p): null, systematic mutation set, 2 on a scale of 1 to 3, where 3 indicates the highest sensitivity; sensitivity similar to a slt2 nul PMID:26341223
- WSC3: null, systematic mutation set, 1 on a scale of 1 to 3, where 3 indicates the highest sensitivity; growth < wt but > slt2 null PMID:26341223
- XRN1: null, systematic mutation set, 1 on a scale of 1 to 3, where 3 indicates the highest sensitivity; growth < wt but > slt2 null PMID:26341223
- XRS2: null, systematic mutation set, 1 on a scale of 1 to 3, where 3 indicates the highest sensitivity; growth < wt but > slt2 null PMID:26341223
- YAR1: null, systematic mutation set, 1 on a scale of 1 to 3, where 3 indicates the highest sensitivity; growth < wt but > slt2 null PMID:26341223
- YCF1: null, systematic mutation set, 2 on a scale of 1 to 3, where 3 indicates the highest sensitivity; sensitivity similar to a slt2 nul PMID:26341223
- YCK1 (serine/threonine protein kinase YCK1): null, systematic mutation set, 2 on a scale of 1 to 3, where 3 indicates the highest sensitivity; sensitivity similar to a slt2 nul PMID:26341223
- YDJ1: null, classical genetics PMID:22851130; null, systematic mutation set, 1 on a scale of 1 to 3, where 3 indicates the highest sensitivity; growth < wt but > slt2 null PMID:26341223
- YDR290W: null, classical genetics PMID:21810245
- YDR344C: null, systematic mutation set, 1 on a scale of 1 to 3, where 3 indicates the highest sensitivity; growth < wt but > slt2 null PMID:26341223
- YDR426C: null, systematic mutation set, 1 on a scale of 1 to 3, where 3 indicates the highest sensitivity; growth < wt but > slt2 null PMID:26341223
- YGL042C: null, systematic mutation set, 1 on a scale of 1 to 3, where 3 indicates the highest sensitivity; growth < wt but > slt2 null PMID:26341223
- YGL072C: null, systematic mutation set, 2 on a scale of 1 to 3, where 3 indicates the highest sensitivity; sensitivity similar to a slt2 nul PMID:26341223
- YJR018W: null, systematic mutation set, 1 on a scale of 1 to 3, where 3 indicates the highest sensitivity; growth < wt but > slt2 null PMID:26341223
- YKE2: null, systematic mutation set, 3 on a scale of 1 to 3, where 3 indicates the highest sensitivity; sensitivity > slt2 null PMID:26341223
- YLR111W: null, systematic mutation set, 3 on a scale of 1 to 3, where 3 indicates the highest sensitivity; sensitivity > slt2 null PMID:26341223
- YLR177W: null, systematic mutation set, 1 on a scale of 1 to 3, where 3 indicates the highest sensitivity; growth < wt but > slt2 null PMID:26341223
- YLR202C: null, systematic mutation set, 1 on a scale of 1 to 3, where 3 indicates the highest sensitivity; growth < wt but > slt2 null PMID:26341223
- YML009W-B: null, systematic mutation set, 2 on a scale of 1 to 3, where 3 indicates the highest sensitivity; sensitivity similar to a slt2 nul PMID:26341223
- YML094C-A: null, systematic mutation set, 2 on a scale of 1 to 3, where 3 indicates the highest sensitivity; sensitivity similar to a slt2 nul PMID:26341223
- YMR206W: null, systematic mutation set, 3 on a scale of 1 to 3, where 3 indicates the highest sensitivity; sensitivity > slt2 null PMID:26341223
- YND1: null, systematic mutation set, 1 on a scale of 1 to 3, where 3 indicates the highest sensitivity; growth < wt but > slt2 null PMID:26341223
- YNL120C: null, systematic mutation set, 3 on a scale of 1 to 3, where 3 indicates the highest sensitivity; sensitivity > slt2 null PMID:26341223
- YNL171C: null, systematic mutation set, 2 on a scale of 1 to 3, where 3 indicates the highest sensitivity; sensitivity similar to a slt2 nul PMID:26341223
- YOR309C: null, systematic mutation set, 2 on a scale of 1 to 3, where 3 indicates the highest sensitivity; sensitivity similar to a slt2 nul PMID:26341223
- YPL150W: null, systematic mutation set, 1 on a scale of 1 to 3, where 3 indicates the highest sensitivity; growth < wt but > slt2 null PMID:26341223
- YPL205C: null, systematic mutation set, 2 on a scale of 1 to 3, where 3 indicates the highest sensitivity; sensitivity similar to a slt2 nul PMID:26341223
- YPR170C: null, systematic mutation set, 1 on a scale of 1 to 3, where 3 indicates the highest sensitivity; growth < wt but > slt2 null PMID:26341223
- YPR197C: null, systematic mutation set, 2 on a scale of 1 to 3, where 3 indicates the highest sensitivity; sensitivity similar to a slt2 nul PMID:26341223
- YPS1: null, classical genetics PMID:16087741
- YPS7: null, classical genetics PMID:16087741; null, systematic mutation set, 2 on a scale of 1 to 3, where 3 indicates the highest sensitivity; sensitivity similar to a slt2 nul PMID:26341223
- YPT32: null, systematic mutation set, 1 on a scale of 1 to 3, where 3 indicates the highest sensitivity; growth < wt but > slt2 null PMID:26341223
- YPT6: null, systematic mutation set, 3 on a scale of 1 to 3, where 3 indicates the highest sensitivity; sensitivity > slt2 null PMID:26341223
- ZUO1: null, classical genetics PMID:22851130
